Headache
Homo sapiens, Comparative Toxicogenomics Database

Identifier: MESH:D006261

Marker or mechanism genes (5):
- CSF3 (colony stimulating factor 3): PMID 10864982
- GNRH1 (gonadotropin releasing hormone 1): PMID 12910066
- IFNA2 (interferon alpha 2): PMID 15951019
- IL6 (interleukin 6): PMID 7537110
- OXT (oxytocin/neurophysin I prepropeptide): PMID 7080326
